Mauriac Syndrome
Homo sapiens, Rat Genome Database disease ontology annotations

Identifier: DOID:9000866
Synonyms: Dwarfism-hepatomegaly-obesity-juvenile diabetes syndrome; Mauriac's syndrome
Parent terms: is a Diabetes Complications; is a type 1 diabetes mellitus
Evidence codes: IAGP association of genotype and phenotype

Genes annotated directly (1):
- PHKG2 (phosphorylase kinase catalytic subunit gamma 2): IAGP from ClinVar PMID:27207549
